# GOBP_MATURE_B_CELL_DIFFERENTIATION

Organism: Mus musculus
Source: MSigDB 2026.2.Mm, GO biological process

mature B cell differentiation

Members (47):
- Dll1 (delta like canonical Notch ligand 1)
- Bcl3 (B cell leukemia/lymphoma 3)
- Stat3 (signal transducer and activator of transcription 3)
- Rag2 (recombination activating gene 2)
- St3gal1 (ST3 beta-galactoside alpha-2,3-sialyltransferase 1)
- Il6 (interleukin 6)
- Il21 (interleukin 21)
- Jmjd1c (jumonji domain containing 1C)
- Cd19 (CD19 antigen)
- Cdh17 (cadherin 17)
- Slamf8 (SLAM family member 8)
- Plcl2 (phospholipase C-like 2)
- Mfng (MFNG O-fucosylpeptide 3-beta-N-acetylglucosaminyltransferase)
- Dpp4 (dipeptidylpeptidase 4)
- Xbp1 (X-box binding protein 1)
- Plcg2 (phospholipase C, gamma 2)
- Lfng (LFNG O-fucosylpeptide 3-beta-N-acetylglucosaminyltransferase)
- Pou2af1 (POU domain, class 2, associating factor 1)
- Irf8 (interferon regulatory factor 8)
- Dock10 (dedicator of cytokinesis 10)
- Nfatc1 (nuclear factor of activated T cells, cytoplasmic, calcineurin dependent 1)
- Il2 (interleukin 2)
- Muc19 (mucin 19)
- Cmtm7 (CKLF-like MARVEL transmembrane domain containing 7)
- Pou2f2 (POU domain, class 2, transcription factor 2)
- Enpp1 (ectonucleotide pyrophosphatase/phosphodiesterase 1)
- Nfkbiz (nuclear factor of kappa light polypeptide gene enhancer in B cells inhibitor, zeta)
- Tnfaip3 (tumor necrosis factor, alpha-induced protein 3)
- Taok3 (TAO kinase 3)
- Spi1 (Spi-1 proto-oncogene)
- Ptk2b (PTK2 protein tyrosine kinase 2 beta)
- Lgals1 (lectin, galactose binding, soluble 1)
- Dock11 (dedicator of cytokinesis 11)
- Lilrb4a (leukocyte immunoglobulin-like receptor, subfamily B, member 4A)
- Il10 (interleukin 10)
- Lgals8 (lectin, galactose binding, soluble 8)
- Ada (adenosine deaminase)
- Itfg2 (integrin alpha FG-GAP repeat containing 2)
- Itm2a (integral membrane protein 2A)
- Notch2 (notch 2)
- Gpr183 (G protein-coupled receptor 183)
- Nkx2-3 (NK2 homeobox 3)
- Malt1 (MALT1 paracaspase)
- 6030468B19Rik (RIKEN cDNA 6030468B19 gene)
- Phf14 (PHD finger protein 14)
- Ddrgk1 (DDRGK domain containing 1)
- Adam10 (a disintegrin and metallopeptidase domain 10)

Exact source: GO:0002335
